# decreased metastatic potential

Organism: Rattus norvegicus
Source: Rat Genome Database, Mammalian Phenotype annotations

reduced likelihood of a tumor cell spreading from the site of the initial tumor formation and forming a secondary tumor at another site not directly connected with it

Genes whose perturbation gives this phenotype (2):
- Nme2 (NME/NM23 nucleoside diphosphate kinase 2): PMID:9854145
- Serpine1 (serpin family E member 1): PMID:18460465

Identifier: MP:0001273
Synonyms: reduced metastatic potential; reduction in metastasis potential; reduction in potential to develop metastases
Parent terms: is a abnormal metastatic potential
